Organism: Mus musculus
Source: miEAA, miRWalk GO mature

microRNAs (4):
mmu-miR-30e-5p mmu-miR-34b-5p mmu-miR-26a-5p mmu-miR-124-3p

microRNA set: GO0005782 peroxisomal matrix
